Term: Diamond-Blackfan anemia
Species: Homo sapiens
Database: DISEASES (Jensen lab), knowledge channel; confidence from 1 to 5
Description: A pure red-cell aplasia that is characterized by anemia (low red blood cell counts) with decreased erythroid progenitors in the bone marrow and has material basis insufficient levels of red blood cells due to bone marrow dysfunction.
Identifier: DOID:1339
Synonyms: Aase syndrome; BDS; Blackfan Diamond disease; Blackfan Diamond syndrome; chronic congenital agenerative anemia; chronic congenital aregenerative anemia
Parent terms: is a pure red-cell aplasia

Genes annotated directly: confidence 4, UniProtKB-KW (4):
HEATR3 RPL18 RPL35 RPS15A

Genes annotated directly: confidence 5, MedlinePlus (5):
- RPS27A (ribosomal protein S27a)
- GATA1 (GATA binding protein 1)
- RPL36 (ribosomal protein L36)
- RPS15 (ribosomal protein S15)
- RPL31 (ribosomal protein L31)

Genes annotated directly: confidence 5, MedlinePlus | confidence 4, UniProtKB-KW (16):
RPL5, RPS29, TSR2, RPS19, RPS27, RPS7, RPS24, RPL15, RPL35A, RPS17, RPS26, RPL26, RPL11, RPS28, RPS10, RPL27
